# GALLIC ACID

Organism: Homo sapiens
Source: DGIdb

Targets (13):
- ALDH1A1 (aldehyde dehydrogenase 1 family member A1): DTC
- CA1 (carbonic anhydrase 1): inhibitor; GuideToPharmacology
- EHMT2 (euchromatic histone lysine methyltransferase 2): DTC
- GAPDH (glyceraldehyde-3-phosphate dehydrogenase): DTC
- GLS (glutaminase): DTC
- HPGD (15-hydroxyprostaglandin dehydrogenase): DTC
- HSD17B10 (hydroxysteroid 17-beta dehydrogenase 10): DTC
- KDM4E (lysine demethylase 4E): DTC
- MAPT (microtubule associated protein tau): DTC
- NFE2L2 (NFE2 like bZIP transcription factor 2): DTC
- POLK (DNA polymerase kappa): DTC
- TP53 (tumor protein p53): DTC
- VDR (vitamin D receptor): DTC
